GO term: negative regulation of establishment of bipolar cell polarity
Species: Schizosaccharomyces pombe
Database: Gene Ontology annotations
Description: Any process that stops, prevents or reduces the frequency, rate or extent of establishment of bipolar cell polarity.
Identifier: GO:1904846
Synonyms: down regulation of establishment of bipolar cell polarity; down-regulation of establishment of bipolar cell polarity; downregulation of establishment of bipolar cell polarity
Parent terms: is a negative regulation of cellular process; is a regulation of establishment of bipolar cell polarity
Regulates: negatively regulates establishment of bipolar cell polarity
Aspect: biological process
Evidence codes: IMP mutant phenotype

Genes annotated directly (1):
- cki3 (serine/threonine protein kinase (CK1 family) Cki3): involved in, IMP PMID:26525038
